GOBP_RIBOSOMAL_LARGE_SUBUNIT_BIOGENESIS
Homo sapiens, MSigDB 2026.2.Hs, GO biological process

ribosomal large subunit biogenesis

Exact source: GO:0042273

Members (82):
- AFG2A (AAA ATPase AFG2A)
- AFG2B (AAA ATPase AFG2B)
- AIRIM (AFG2 interacting ribosome maturation factor)
- BOP1 (BOP1 ribosomal biogenesis factor)
- BRIX1 (biogenesis of ribosomes BRX1)
- CINP (cyclin dependent kinase 2 interacting protein)
- DDX18 (DEAD-box helicase 18)
- DDX28 (DEAD-box helicase 28)
- DDX54 (DEAD-box helicase 54)
- DDX55 (DEAD-box helicase 55)
- DHX30 (DExH-box helicase 30)
- EBNA1BP2 (EBNA1 binding protein 2)
- EIF6 (eukaryotic translation initiation factor 6)
- FASTKD2 (FASTK mitochondrial RNA regulator 2)
- FTSJ3 (FtsJ RNA 2'-O-methyltransferase 3)
- GTF3A (general transcription factor IIIA)
- GTPBP10 (GTP binding protein 10)
- GTPBP4 (GTP binding protein 4)
- GTPBP6 (GTP binding protein 6)
- GTPBP8 (GTP binding protein 8)
- HEATR3 (HEAT repeat containing 3)
- LAS1L (LAS1 like ribosome biogenesis factor)
- LTO1 (LTO1 maturation factor of ABCE1)
- MAK16 (MAK16 homolog)
- MALSU1 (mitochondrial assembly of ribosomal large subunit 1)
- MDN1 (midasin AAA ATPase 1)
- MIURF (mitochondrial elongation factor 1 upstream open reading frame)
- MRM2 (mitochondrial rRNA methyltransferase 2)
- MRM3 (mitochondrial rRNA methyltransferase 3)
- MRTO4 (MRT4 homolog, ribosome maturation factor)
- MTERF4 (mitochondrial transcription termination factor 4)
- MTG1 (mitochondrial ribosome associated GTPase 1)
- MTG2 (mitochondrial ribosome associated GTPase 2)
- NDUFAB1 (NADH:ubiquinone oxidoreductase subunit AB1)
- NIP7 (nucleolar pre-rRNA processing protein NIP7)
- NOC2L (NOC2 like nucleolar associated transcriptional repressor)
- NOL9 (nucleolar protein 9)
- NOP16 (NOP16 nucleolar protein)
- NOP2 (NOP2 nucleolar protein)
- NOP53 (NOP53 ribosome biogenesis factor)
- NPM1 (nucleophosmin 1)
- NSA2 (NSA2 ribosome biogenesis factor)
- NSUN2 (NOP2/Sun RNA methyltransferase 2)
- NSUN4 (NOP2/Sun RNA methyltransferase 4)
- NVL (nuclear VCP like)
- PAK1IP1 (PAK1 interacting protein 1)
- PELP1 (proline, glutamate and leucine rich protein 1)
- PES1 (pescadillo ribosomal biogenesis factor 1)
- PPAN (peter pan homolog)
- RBM34 (RNA binding motif protein 34)
- RCC1L (RCC1 like)
- RPF1 (ribosome production factor 1 homolog)
- RPF2 (ribosome production factor 2 homolog)
- RPL10L (ribosomal protein L10 like)
- RPL11 (ribosomal protein L11)
- RPL14 (ribosomal protein L14)
- RPL26 (ribosomal protein L26)
- RPL35 (ribosomal protein L35)
- RPL35A (ribosomal protein L35a)
- RPL37 (ribosomal protein L37)
- RPL5 (ribosomal protein L5)
- RPL7 (ribosomal protein L7)
- RPL7A (ribosomal protein L7a)
- RPL7L1 (ribosomal protein L7 like 1)
- RRP15 (ribosomal RNA processing 15 homolog)
- RRS1 (regulator of ribosome synthesis 1)
- RSL24D1 (ribosomal L24 domain containing 1)
- SDAD1 (SDA1 domain containing 1)
- SENP3 (SUMO specific peptidase 3)
- SURF6 (surfeit 6)
- TEX10 (testis expressed 10)
- TMA16 (translation machinery associated 16 homolog)
- TRMT112 (tRNA methyltransferase activator subunit 11-2)
- TSR2 (TSR2 ribosome maturation factor)
- TUFM (Tu translation elongation factor, mitochondrial)
- URB1 (URB1 ribosome biogenesis factor)
- WDR12 (WD repeat domain 12)
- WDR18 (WD repeat domain 18)
- WDR74 (WD repeat domain 74)
- ZNF622 (zinc finger protein 622)
- ZNHIT3 (zinc finger HIT-type containing 3)
- ZNHIT6 (zinc finger HIT-type containing 6)
